Organism: Homo sapiens
Source: miEAA, miRWalk GO mature

microRNAs (20):
hsa-let-7a-5p, hsa-miR-1-3p, hsa-miR-100-5p, hsa-miR-148b-3p, hsa-miR-186-5p, hsa-miR-206, hsa-miR-23b-3p, hsa-miR-25-3p, hsa-miR-26b-5p, hsa-miR-30b-5p, hsa-miR-30c-5p, hsa-miR-32-5p, hsa-miR-320a-3p, hsa-miR-320b, hsa-miR-342-3p, hsa-miR-3691-5p, hsa-miR-423-3p, hsa-miR-92a-3p, hsa-miR-93-3p, hsa-miR-99a-5p

microRNA set: GO0030660 golgi associated vesicle membrane
